# regulation of mRNA stability (GO:0043488)

Organism: Danio rerio
Source: FishEnrichr library GO Biological Process 2018
Set type: genes annotated to a Gene Ontology biological process

Genes (18):
carhsp1, csdc2a, csdc2b, dnd1, fmr1, fxr1, fxr2, gdnfa, meioc, mettl14, mettl16, mettl3, rbm24a, samd4a, vip, vipb, ythdf2, zc3h14
